# ribosome biogenesis

Organism: Candida parapsilosis CDC317
Source: Gene Ontology annotations
Aspect: biological process
Evidence codes: IEA electronic annotation

A cellular process that results in the biosynthesis of constituent macromolecules, assembly, and arrangement of constituent parts of ribosome subunits; includes transport to the sites of protein synthesis.

Genes annotated directly: acts upstream of or within, IEA (16):
RPL8B NOC4 CPAR2_400760 ERB1 RPP0 CPAR2_500800 GAR1 BMS1 RRS1 RCL1 PES1 RPL82 NOP10 TSR1 CPAR2_202230 CPAR2_806100

Further genes annotated to more specific terms (36):
CPAR2_203250, CPAR2_101050, BUD21, UTP18, CPAR2_206380, SSF1, HBR3, CPAR2_802160, CPAR2_212170, MPP10, YST1, RRP15, SPB1, DIM1, CPAR2_401890, NIP7, CPAR2_805020, RPS21B, CSI2, CPAR2_103500, RPP1, CPAR2_202100, UTP15, CPAR2_101450, LAS1,
CPAR2_204310, RPS28B, CPAR2_209610, CPAR2_802420, MRT4, CPAR2_107470, CPAR2_103960, RPF1, UTP13, RPF2, CPAR2_701360

Identifier: GO:0042254
Synonyms: ribosome biogenesis and assembly
Parent terms: is a ribonucleoprotein complex biogenesis
Child terms with annotated genes: rRNA processing (28); ribosome assembly (4); ribosomal large subunit biogenesis (4); ribosomal small subunit biogenesis (9)
